cAMP-dependent protein kinase inhibitor activity
Xenopus tropicalis, Gene Ontology annotations

Binds to and stops, prevents or reduces the activity of a cAMP-dependent protein kinase.

Identifier: GO:0004862
Parent terms: is a cAMP-dependent protein kinase regulator activity; is a protein serine/threonine kinase inhibitor activity
Aspect: molecular function
Evidence codes: IBA biological aspect of ancestor; IEA electronic annotation

Genes annotated directly (4):
- LOC101733718 (cAMP-dependent protein kinase inhibitor beta): enables, IEA
- pkia (protein kinase (cAMP-dependent, catalytic) inhibitor alpha): enables, IEA; IBA
- pkib (protein kinase (cAMP-dependent, catalytic) inhibitor beta): enables, IEA; IBA
- pkig (protein kinase (cAMP-dependent, catalytic) inhibitor gamma): enables, IEA

Genes annotated directly: enables, IBA (4):
prkar1a, prkar1b, prkar2a, prkar2b
